regulation of carbon utilization
Escherichia coli K-12, Gene Ontology annotations

Any process that modulates the frequency, rate, or extent of carbon utilization.

Identifier: GO:0043609
Parent terms: is a regulation of response to nutrient levels
Regulates: regulates carbon utilization
Aspect: biological process
Evidence codes: IDA direct assay

Genes annotated directly (1):
- ptsH (phosphocarrier protein HPr): acts upstream of or within, IDA PMID:26784570
